PRICKLE1 (Homo sapiens): relations recorded in curated interaction databases

PRICKLE1 interacts with AURKA (BioGRID) [PMID 32989298]; BYSL (IntAct/BioGRID) [PMID 32296183]; DVL2 (IntAct/HPRD) [PMID 19379695]; DVL3 (IntAct/BioGRID) [PMID 17030191]; EGFR (BioGRID) [PMID 28065597]; JRK (IntAct/BioGRID) [PMID 32296183]; KCNE3 (BioGRID) [PMID 33961781]; KIF9 (IntAct/BioGRID) [PMID 32296183]; NR3C1 (BioGRID) [PMID 31182584]; PARD6A (HPRD) [PMID 19379695]; PRPF31 (IntAct/BioGRID) [PMID 25416956, 25910212]; RASSF10 (IntAct/BioGRID) [PMID 24366813]; RPL23 (BioGRID) [PMID 25763846]; RPS26 (BioGRID) [PMID 25763846]; SMURF2 (HPRD) [PMID 19379695]; TUBB (BioGRID) [PMID 25763846]; USP9X (BioGRID) [PMID 25763846]; UTP14C (IntAct/BioGRID) [PMID 25416956, 31515488]; VIP (HPRD) [PMID 15009665]; VIRMA (BioGRID) [PMID 29507755]; YTHDC1 (BioGRID) [PMID 34048709].